microRNA set: hepatocyte growth factor receptor signaling pathway
Species: Mus musculus
Database: miEAA, miRPathDB GO Biological process mature

microRNAs (2):
- mmu-miR-142a-5p
- mmu-miR-186-5p
